Organism: Canis lupus familiaris
Source: miRDB v6.0
Method: targets predicted by MirTarget, scored from 50 to 100; a score above 80 is most likely real

Predicted targets, score 80 to 90 (5):
- ADIPOR1 (adiponectin receptor 1)
- PPP1R10 (protein phosphatase 1 regulatory subunit 10)
- SPATC1L (spermatogenesis and centriole associated 1 like)
- LAMC3 (laminin subunit gamma 3)
- SSNA1 (SS nuclear autoantigen 1)

Predicted targets, score 90 to 100 (1):
- RRBP1 (ribosome binding protein 1)

Transcript models since retired from RefSeq, score 80 or more (5):
XM_003638889, XM_005625743, XM_005627095, XM_005634662, XM_543053

microRNA: cfa-miR-8834a
